MPS IIIA - Sanfilippo syndrome A
Homo sapiens, Harmonizome dataset Reactome Pathways 2014

Set type: pathway

Genes (121):
NDST1, HS3ST5, CHSY3, B4GALT3, PRELP, UST, HAS2, HEXA, CD44, HS3ST1, STAB2, HS3ST4, SLC9A1, IDS, B4GALT5, SDC4, CSGALNACT1, SLC26A1, ST3GAL4, HYAL2, FMOD, CHST3, B4GALT6, B3GAT2, B4GALT1,
B3GNT7, CHST2, CHST1, SLC26A2, HS6ST2, DCN, CHST5, CHST7, ACAN, NAGLU, ST3GAL3, ST3GAL1, PAPSS2, HS6ST1, GLCE, NDST3, SLC35B2, SDC2, HS3ST3B1, B3GAT1, CHST12, HPSE, CHST13, CHST6, IDUA,
SDC1, B4GALT7, SLC35D2, GPC2, B3GNT2, HS6ST3, HS3ST2, BGN, LUM, CHST14, GXYLT2, ARSB, HSPG2, CHSY1, NDST4, B4GALT4, CSGALNACT2, CHST9, B3GAT3, CHP1, CSPG5, EXT2, AGRN, HS2ST1, EXT1,
DSEL, HAS3, GXYLT1, ST3GAL6, CHST11, ABCC5, HYAL3, HS3ST6, B3GNT3, HPSE2, HAS1, HEXB, LYVE1, GPC3, OGN, HS3ST3A1, B3GNT4, GPC4, GLB1, CHPF, GNS, SGSH, HMMR, VCAN, KERA,
GPC5, B3GNT1, BCAN, NCAN, DSE, B3GALT6, PAPSS1, SLC35B3, GLB1L, GUSB, CSPG4, CHPF2, GPC6, CHST15, HYAL1, SDC3, NDST2, B4GALT2, ST3GAL2, OMD, GPC1
